# Monostotic Fibrous Dysplasia

Organism: Rattus norvegicus
Source: Rat Genome Database disease ontology annotations
Evidence codes: ISO sequence orthology

FIBROUS DYSPLASIA OF BONE involving only one bone.

Genes annotated directly (1):
- Bckdk (branched chain ketoacid dehydrogenase kinase): ISO from ClinVar PMID:25741868

Identifier: DOID:9007854
Synonyms: Monostotic Fibrous Dysplasias
Parent terms: is a Fibrous Dysplasia of Bone
